Organism: Homo sapiens
Source: ChEA3 tissue library, circulatory
Content: genes co-expressed with the factor in samples of this tissue

Co-expressed genes (300):
ZDHHC11B, AC006042.8, AC010980.2, RP11-271C24.3, TCHH, NCF1B, TTLL10, FCGR1BP, ZNF569, RGS2, CDKL3, CCL8, CYCSP30, IL2, RP11-102M11.1, GZMA, TRGV4, ACOD1, RP11-142L4.2, ZNF17, AL132640.1, FCGR1A, HMGN2P9, RP11-1217F2.1, C1DP1,
RP11-457M11.6, CLEC12A, MTCO3P8, RPL21P24, SDR42E2, TEX14, RP11-268I9.4, CEACAM4, CTD-2309H9.4, NAPSB, XCL1, NKG7, CYP21A2, CIRSR, CNBD2, MTND1P27, KLF2P1, RNF43, SYCP2, RP4-742C19.12, RP11-96L14.7, ITIH4, RPL35P6, CTD-3066C23.1, AGGF1P9,
ASGR2, LAMTOR3P2, HSPE1P14, OR4F13P, C1DP4, CTD-2006C1.13, RP11-480N24.4, RPS29P12, CTD-2057J6.2, GS1-115M3.4, KLF3P1, RP11-402P6.6, SH3GL3, RP11-101E19.8, GFI1, AC007906.1, RP3-370M22.8, AC007679.4, RP11-446P9.1, SKAP1, FCGR1CP, NDUFS5P3, GAP43, IFITM8P, MS4A6A,
HIGD1AP3, RP11-366M4.17, RP3-477M7.5, RPL39P28, CYCSP1, ATP5MKP1, TMPRSS11A, ZAR1L, CD8B, ELOCP33, CALM1P2, GPR65, RP11-420K14.1, RPS19P1, NDUFB10P1, PKD2L1, RPL37P1, RPS26P43, FFAR1, AC068044.1, RP11-820K3.3, EFCAB14P1, HIGD1AP14, PNRC2P1, RP11-829H16.1,
CHN2, TPSD1, AIM2, GPR42, RP11-68I18.2, RP11-158D2.1, HDC, FCF1P7, AC092651.1, BAAT, EMX1, RP11-190C22.1, SULT6B1, GPR55, TUBD1, SLC18A2, RP11-178C3.1, RP11-141C7.5, MRPL40P1, RPSAP73, SUGT1P2, CD48, TMPRSS11CP, RPL17P11, TRAV5,
RP11-76H14.2, RP11-834C11.12, MTCO2P33, CTD-3105H18.5, LAIR2, RP11-589N15.1, TRAJ4, RP11-790I12.6, GARIN4, RP11-704M14.2, GOLGA8F, RPL31P7, SSX5, CRLF2, RP11-63A23.2, FADS2B, EIF4E2P2, FRMD8P1, PTP4A1P5, RP11-618I10.3, TRAJ32, CST5, RP13-444K19.1, CTD-2200P10.3, CTD-2647E9.1,
NDUFB9P1, SETP7, TMPOP1, OR10AA1P, H2BC2P, MIOX, RP11-622A1.1, RP11-158I9.1, MYBPC2, RP11-164O23.5, AL049794.1, RPS15AP17, SMIM11P1, RPL30P11, TMEM114, RPL21P122, HMGB3P18, RPS19P3, ATP5MC1P6, LAG3, RP11-561N12.2, AC004920.2, CLPS, DIRC3, PVRIG,
TERB1, DPPA5P1, CTC-470C15.1, RP11-791G16.5, AC074338.4, RPS15AP18, ATP5MGP7, RPL31P9, HIGD1AP12, FOXE1, CTD-2509G16.1, CXCR6, AURKAP1, BARX1, RPS17P14, DGKB, AC009362.2, ZNF683, RP11-331H13.1, AGGF1P6, ILDR1, RPL37P10, FOXH1, RP13-198D9.4, CYCSP44,
APOBEC3G, CTXND1, OR2T11, FAT2, AC007325.1, PTPRCAP, CD2, EIF1P1, TRBJ2-1, SYTL3, NRN1L, RP11-156G14.6, GPATCH11P1, RP11-174N3.4, RP6-22P16.1, NDUFB4P12, PMFBP1, RPL37P2, IL18RAP, C1GALT1P1, HMGN2P34, SNRPEP5, RPL13AP, CYCSP43, RP11-14K2.1,
FAM178B, AOC1, RP11-159F24.2, H3P36, WNT10B, MRPS18CP4, SMIM35, C1DP3, HMGB1P19, RPS15AP1, SIGLEC9, RPL31P12, C19orf38, RP5-875O13.6, AC133965.1, LYSET, GPR19, RP1-273G13.2, XTBD1P2, CIMAP1B, AC007389.2, IL10, RP4-799P18.5, RP11-465B22.3, CD58,
BIK, TEKT3, CICP12, CTC-398G3.1, AC108059.2, ZNF735, HLA-DQB1, RPL39P33, RP11-366M4.15, CCDC144CP, CPA3, AC025750.5, CTD-2353N24.1, LGALS7B, HCG4P11, CCL5, GAPT, FAM133CP, KLRC1, RPL23AP38, ATP5PDP2, FAM238A, FBXO16, RP11-277P12.6, FTH1P22,
TNIP3, CYCSP28, GPR132, PNLIPP1, A1CF, SEC14L4, RPS20P1, GZMB, ARL6IP1P2, GS1-124K5.2, KRT42P, RP5-1174J21.1, ELOCP29, EIF3KP3, ITGB2, ST20, AL353662.1, RP11-692M12.5, LYSMD2, FUT3, NT5C3A, ZNF679, GOLGA8G, TRAJ50, CTD-2299I21.1

Transcription factor: ZNF10 (zinc finger protein 10)
